Bradyopsia
Homo sapiens, Harmonizome dataset DISEASES Text-mining Gene-Disease Association Evidence Scores 2025

Set type: disease
Association: gene-disease associations from automated text-mining of biomedical literature
Measurement: association by text-mining

Genes (96):
- RGS9BP (regulator of G protein signaling 9 binding protein)
- PDE6C (phosphodiesterase 6C)
- GNB5 (G protein subunit beta 5)
- GNAT2 (G protein subunit alpha transducin 2)
- RGS9 (regulator of G protein signaling 9)
- PDE6H (phosphodiesterase 6H)
- GUCA1A (guanylate cyclase activator 1A)
- CNGB3 (cyclic nucleotide gated channel subunit beta 3)
- CNGA3 (cyclic nucleotide gated channel subunit alpha 3)
- RGS11 (regulator of G protein signaling 11)
- RDH5 (retinol dehydrogenase 5)
- GRK1 (G protein-coupled receptor kinase 1)
- RGS7 (regulator of G protein signaling 7)
- RGS6 (regulator of G protein signaling 6)
- CDS1 (CDP-diacylglycerol synthase 1)
- RGS4 (regulator of G protein signaling 4)
- RGS12 (regulator of G protein signaling 12)
- RGS19 (regulator of G protein signaling 19)
- RGS7BP (regulator of G protein signaling 7 binding protein)
- NR2E3 (nuclear receptor subfamily 2 group E member 3)
- KCNV2 (potassium voltage-gated channel modifier subfamily V member 2)
- GRK7 (G protein-coupled receptor kinase 7)
- RGS8 (regulator of G protein signaling 8)
- RGS17 (regulator of G protein signaling 17)
- RHO (rhodopsin)
- RGS10 (regulator of G protein signaling 10)
- RGS13 (regulator of G protein signaling 13)
- AIPL1 (AIP like 1 HSP90 co-chaperone)
- RGS21 (regulator of G protein signaling 21)
- RGS20 (regulator of G protein signaling 20)
- RGS16 (regulator of G protein signaling 16)
- RGS18 (regulator of G protein signaling 18)
- GUCA1C (guanylate cyclase activator 1C)
- RGS2 (regulator of G protein signaling 2)
- PRPH2 (peripherin 2)
- SAG (S-antigen visual arrestin)
- GUCA1B (guanylate cyclase activator 1B)
- GUCY2D (guanylate cyclase 2D, retinal)
- RPGR (retinitis pigmentosa GTPase regulator)
- CACNA1F (calcium voltage-gated channel subunit alpha1 F)
- RGS1 (regulator of G protein signaling 1)
- PDE6A (phosphodiesterase 6A)
- RGS5 (regulator of G protein signaling 5)
- GGT5 (gamma-glutamyltransferase 5)
- CACNA2D4 (calcium voltage-gated channel auxiliary subunit alpha2delta 4)
- PDE6B (phosphodiesterase 6B)
- GRM6 (glutamate metabotropic receptor 6)
- CYP4V2 (cytochrome P450 family 4 subfamily V member 2)
- POC1B (POC1 centriolar protein B)
- CRX (cone-rod homeobox)
- CABP4 (calcium binding protein 4)
- ABCA4 (ATP binding cassette subfamily A member 4)
- CNNM4 (cyclin and CBS domain divalent metal cation transport mediator 4)
- RASA1 (RAS p21 protein activator 1)
- CNGB1 (cyclic nucleotide gated channel subunit beta 1)
- TULP1 (TUB like protein 1)
- RDH12 (retinol dehydrogenase 12)
- RGS14 (regulator of G protein signaling 14)
- CDHR1 (cadherin related family member 1)
- OPN1MW (opsin 1, medium wave sensitive)
- SUCLG2 (succinate-CoA ligase GDP-forming subunit beta)
- RGS3 (regulator of G protein signaling 3)
- OPN1LW (opsin 1, long wave sensitive)
- VSX1 (visual system homeobox 1)
- THRAP3 (thyroid hormone receptor associated protein 3)
- NYX (nyctalopin)
- ARHGEF1 (Rho guanine nucleotide exchange factor 1)
- BEST1 (bestrophin 1)
- RS1 (retinoschisin 1)
- RPE65 (retinoid isomerohydrolase RPE65)
- NMNAT1 (nicotinamide nucleotide adenylyltransferase 1)
- SLC24A1 (solute carrier family 24 member 1)
- ENAM (enamelin)
- GNAO1 (G protein subunit alpha o1)
- RPGRIP1 (RPGR interacting protein 1)
- EFEMP1 (EGF-like fibulin extracellular matrix protein 1)
- RCVRN (recoverin)
- PLEK2 (pleckstrin 2)
- CERKL (CERK like autophagy regulator)
- PLEK (pleckstrin)
- GNB3 (G protein subunit beta 3)
- RLBP1 (retinaldehyde binding protein 1)
- RGS22 (regulator of G protein signaling 22)
- LRRC10 (leucine rich repeat containing 10)
- PCP2 (Purkinje cell protein 2)
- ARHGEF11 (Rho guanine nucleotide exchange factor 11)
- ROBO2 (roundabout guidance receptor 2)
- CEP290 (centrosomal protein 290)
- TRPM3 (transient receptor potential cation channel subfamily M member 3)
- SLC6A1 (solute carrier family 6 member 1)
- CRABP1 (cellular retinoic acid binding protein 1)
- ATF6 (activating transcription factor 6)
- CNGA1 (cyclic nucleotide gated channel subunit alpha 1)
- CRB1 (crumbs cell polarity complex component 1)
- FBXO44 (F-box protein 44)
- GNA13 (G protein subunit alpha 13)
